Gene list: TAK1-dependent IKK And NF-kappa-B Activation R-HSA-445989
Species: Homo sapiens
Database: Enrichr library Reactome 2022
Set type: genes taking part in a curated pathway
Resource: https://reactome.org/download-data

Genes (45):
- ALPK1 (alpha kinase 1)
- TP53 (tumor protein p53)
- APP (amyloid beta precursor protein)
- RIPK2 (receptor interacting serine/threonine kinase 2)
- NFKBIA (NFKB inhibitor alpha)
- TAB1 (TGF-beta activated kinase 1 (MAP3K7) binding protein 1)
- NFKB2 (nuclear factor kappa B subunit 2)
- TRAF6 (TNF receptor associated factor 6)
- NLRC5 (NLR family CARD domain containing 5)
- IRAK1 (interleukin 1 receptor associated kinase 1)
- NOD1 (nucleotide binding oligomerization domain containing 1)
- USP18 (ubiquitin specific peptidase 18)
- IRAK2 (interleukin 1 receptor associated kinase 2)
- UBE2V1 (ubiquitin conjugating enzyme E2 V1)
- TIFA (TRAF interacting protein with forkhead associated domain)
- HOXC13 (homeobox C13)
- CASP8 (caspase 8)
- TAB2 (TGF-beta activated kinase 1 (MAP3K7) binding protein 2)
- IKBKB (inhibitor of nuclear factor kappa B kinase subunit beta)
- USP14 (ubiquitin specific peptidase 14)
- CHUK (component of inhibitor of nuclear factor kappa B kinase complex)
- TANK (TRAF family member associated NFKB activator)
- SAA2 (serum amyloid A2)
- UBA52 (ubiquitin A-52 residue ribosomal protein fusion product 1)
- UBC (ubiquitin C)
- N4BP1 (NEDD4 binding protein 1)
- NKIRAS2 (NFKB inhibitor interacting Ras like 2)
- RPS27A (ribosomal protein S27a)
- RELA (RELA proto-oncogene, NF-kB subunit)
- LRRC14 (leucine rich repeat containing 14)
- NFKBIB (NFKB inhibitor beta)
- UBB (ubiquitin B)
- NKIRAS1 (NFKB inhibitor interacting Ras like 1)
- NLRX1 (NLR family member X1)
- NOD2 (nucleotide binding oligomerization domain containing 2)
- HMGB1 (high mobility group box 1)
- IKBIP (IKBKB interacting protein)
- NFKB1 (nuclear factor kappa B subunit 1)
- UBE2N (ubiquitin conjugating enzyme E2 N)
- S100A12 (S100 calcium binding protein A12)
- IKBKG (inhibitor of nuclear factor kappa B kinase regulatory subunit gamma)
- S100B (S100 calcium binding protein B)
- MAP3K7 (mitogen-activated protein kinase kinase kinase 7)
- TAB3 (TGF-beta activated kinase 1 (MAP3K7) binding protein 3)
- AGER (advanced glycosylation end-product specific receptor)
